# positive regulation of cytoplasmic translation

Organism: Mus musculus
Source: Gene Ontology annotations
Aspect: biological process
Evidence codes: IBA biological aspect of ancestor; IDA direct assay; IEA electronic annotation; IMP mutant phenotype; ISO sequence orthology; ISS sequence or structural similarity

Any process that activates or increases the frequency, rate or extent of cytoplasmic translation.

Genes annotated directly (12):
- Cnbp (cellular nucleic acid binding protein): involved in, IBA
- Dhx36 (DEAH-box helicase 36): involved in, ISS; IEA; ISO
- Dhx9 (DExH-box helicase 9): involved in, ISS; ISO
- Eef2 (eukaryotic translation elongation factor 2): involved in, ISO; IEA
- Hnrnpd (heterogeneous nuclear ribonucleoprotein D): involved in, ISO
- Igf2bp1 (insulin-like growth factor 2 mRNA binding protein 1): involved in, IDA PMID:23388827; IEA; ISO
- Lin28a (lin-28 homolog A): involved in, ISS; IEA; ISO
- Paip1 (polyadenylate binding protein-interacting protein 1): involved in, ISO
- Piwil2 (piwi-like RNA-mediated gene silencing 2): involved in, IMP PMID:19114715
- Pkm (pyruvate kinase, muscle): involved in, IDA PMID:28575669
- Prrc2a (proline-rich coiled-coil 2A): involved in, IMP PMID:36964127
- Syncrip (synaptotagmin binding, cytoplasmic RNA interacting protein): involved in, ISO

Genes annotated directly: involved in, IEA; ISO (4):
Csde1 Hnrnpu Npm1 Ybx1

Identifier: GO:2000767
Parent terms: is a positive regulation of translation; is a regulation of cytoplasmic translation
Regulates: positively regulates cytoplasmic translation
